Phenotype: absent canalicular internal carotid artery segment
Species: Mus musculus
Database: Mouse Genome Informatics, Mammalian Phenotype annotations of single-gene genotypes
Description: absence of the segment of the internal carotid artery that passes through the carotid canal
Identifier: MP:0013998
Parent terms: is a abnormal internal carotid artery morphology

Genes whose perturbation gives this phenotype (2):
- Rpgrip1l (Rpgrip1-like): Rpgrip1l<tm1a(EUCOMM)Wtsi>/Rpgrip1l<tm1a(EUCOMM)Wtsi>
- Sh3pxd2a (SH3 and PX domains 2A): Sh3pxd2a<tm1b(EUCOMM)Wtsi>/Sh3pxd2a<tm1b(EUCOMM)Wtsi>
